Disease: pretibial dystrophic epidermolysis bullosa
Species: Danio rerio
Database: Alliance of Genome Resources disease annotations
Description: An epidermolysis bullosa dystrophica that is characterized by recurrent blistering and scarring, mainly in the pretibial area and that has material basis in heterozygous or compound heterozygous mutation in the type VII collagen gene (COL7A1) on chromosome 3p21. The lesions often show lichenoid features. Pretibial epidermolysis bullosa is allelic to autosomal dominant and recessive dystrophic epidermolysis bullosa.
Identifier: DOID:0080988
Synonyms: Epidermolysis Bullosa Dystrophica, Pretibial; pretibial DEB; Pretibial Epidermolysis Bullosa
Parent terms: is a epidermolysis bullosa dystrophica
Evidence codes: IEA electronic annotation

Associated genes (1):
- col7a1 (collagen, type VII, alpha 1): implicated via orthology, IEA based on COL7A1 (Hsa)
